Organism: Homo sapiens
Source: miEAA, NPInter mature

microRNAs (5):
- hsa-miR-202-3p
- hsa-miR-205-3p
- hsa-miR-3198
- hsa-miR-4309
- hsa-miR-892b

microRNA set: REPS2
